Disease: Huntington's disease-like 2
Species: Mus musculus
Database: Alliance of Genome Resources disease annotations
Description: A neurodegenerative disease characterized by involuntary movements and abnormalities of voluntary movements, psychiatric symptoms, weight loss, and dementia with onset in the fourth decade and death about 20 years after disease onset, and has material basis in autosomal dominant inheritance of heterozygous expansion of a CAG/CTG repeat in the junctophilin-3 gene (JPH3) on chromosome 16q24.
Identifier: DOID:0090104
Synonyms: HDL2; Huntington Disease-Like 2; JPH3-RELATED CONDITION
Parent terms: is a choreatic disease; is a neurodegenerative disease; is a dementia; is a cognitive disorder; is a Nervous System Heredodegenerative Disorders
Evidence codes: IEA electronic annotation

Associated genes (1):
- Jph3 (junctophilin 3): implicated via orthology, IEA based on JPH3 (Hsa)
